cell recognition
Rattus norvegicus, Gene Ontology annotations

The process in which a cell in an organism interprets its surroundings.

Identifier: GO:0008037
Synonyms: recognition of surroundings by cell
Parent terms: is a cellular process
Child terms with annotated genes: phagocytosis, recognition (22); neuron recognition (51); cell-cell recognition (90)
Aspect: biological process
Evidence codes: IBA biological aspect of ancestor; IEA electronic annotation; ISO sequence orthology; ISS sequence or structural similarity

Genes annotated directly (4):
- Cadm1 (cell adhesion molecule 1): involved in, ISS; IBA; ISO
- Clec1a (C-type lectin domain family 1, member A): acts upstream of or within, ISO
- Clec7a (C-type lectin domain containing 7A): involved in, ISO
- Crtam (cytotoxic and regulatory T cell molecule): involved in, IBA; IEA; ISO

Further genes annotated to more specific terms (162):
B4galt1, Epha5, Adam2, Pcdhac1, Hspa1l, Pcdha9, Zp3r, Cd6, Tnn, Aldoa, Pcdha4, Pcdha10, Pcdha11, Pcdha8, St6galnac6, Robo3, Megf8, Atp8b3, Tmprss12, Colec12, Cxcr4, Cd9, Git1, Jmjd6, Foxg1,
Lypd4, Hspa1b, Tulp1, Crtac1, Robo2, Ubap2l, Arhgap35, Igh-6, Hspa1a, Prss55, Robo1, Emb, Cct8, Pcsk4, Clgn, Clec4m, Zpbp2, Plxnd1, Cct3, Tmem81, Ywhaz, Ncam1, Fcgr2a, Dcst2, Zan,
Ccl21, Fcgr1a, Pcdha1, Fer1l5, Myot, Zp3, Pcdha6, Spag6l, Dscam, L1cam, Nrp1, Dscaml1, Efnb3, Casp3, Ncam2, Cct4, Dock8, Dock2, Tnp2, Ephb3, Pcdha2, Cd36l1, H1f6, Fezf2, Spaca6,
LOC134486712, Spa17, Prss37, Ndn, Adam1a, Ptprz1, Ly6k, Zp2, LOC134481532, Zp4, Ext1, Adam32, Tnfrsf21, Adam3, Sema5a, Cct5, Sirpa, Frey1, Diaph2, Celsr3, Casp6, Dlg1, Amigo1, Cd2ap, Cdk5r1,
Cct6a, Trem2, Bdnf, Rtn4, Efna5, Igg-2a, Sema3a, Fetub, Tub, Pcdha12, Cct2, Smcp, Spaca3, Cd36, Pcdha7, Nptn, Pcdha13, Cnr1, Izumo1r, Cct7, Arsa, Izumo1, Cntn2, Cd81, Pcdha5,
Adam1b, Ephb2, Vdac2, Scarb1, Ccl19, Cntn4, Megf10, Nrcam, Zp1, Mfge8, Adam5, Dcst1, C4bpa, Nck2, Spaca4, Epha4, Bsg, Glipr1l1, App, Pcdha3, Zpbp, Acr, Tex101, Nexn, Gap43,
Garin3, Prf1, Epha3, Diaph1, Adgrb1, Spesp1, Tcp1, Fcnb, Pear1, Pcdhac2, Msn, Ephb1
